# Multiple acyl-CoA dehydrogenase deficiency, severe neonatal type ORPHA:394529

Organism: Homo sapiens
Source: Enrichr library Orphanet Augmented 2021
Set type: genes associated with a disease
Resource: http://www.orphadata.org/

Genes (104):
- GSTZ1 (glutathione S-transferase zeta 1)
- ETFB (electron transfer flavoprotein subunit beta)
- MRPL20 (mitochondrial ribosomal protein L20)
- MRPL40 (mitochondrial ribosomal protein L40)
- HINT2 (histidine triad nucleotide binding protein 2)
- FMC1 (formation of mitochondrial complex V assembly factor 1)
- NDUFA7 (NADH:ubiquinone oxidoreductase subunit A7)
- LSM3 (LSM3 homolog, U6 small nuclear RNA and mRNA degradation associated)
- NDUFB2 (NADH:ubiquinone oxidoreductase subunit B2)
- PRDX3 (peroxiredoxin 3)
- COQ5 (coenzyme Q5, methyltransferase)
- CIAO2A (cytosolic iron-sulfur assembly component 2A)
- SDHA (succinate dehydrogenase complex flavoprotein subunit A)
- TSFM (Ts translation elongation factor, mitochondrial)
- NDUFV2 (NADH:ubiquinone oxidoreductase core subunit V2)
- ETFA (electron transfer flavoprotein subunit alpha)
- MRPS18B (mitochondrial ribosomal protein S18B)
- ATP5MF (ATP synthase membrane subunit f)
- COX5B (cytochrome c oxidase subunit 5B)
- NDUFA6 (NADH:ubiquinone oxidoreductase subunit A6)
- MMAB (metabolism of cobalamin associated B)
- ATP5MC3 (ATP synthase membrane subunit c locus 3)
- MRPL2 (mitochondrial ribosomal protein L2)
- ACY1 (aminoacylase 1)
- ECH1 (enoyl-CoA hydratase 1)
- UQCRQ (ubiquinol-cytochrome c reductase complex III subunit VII)
- FLAD1 (flavin adenine dinucleotide synthetase 1)
- NDUFB5 (NADH:ubiquinone oxidoreductase subunit B5)
- TRUB2 (TruB pseudouridine synthase family member 2)
- SLIRP (SRA stem-loop interacting RNA binding protein)
- MPC2 (mitochondrial pyruvate carrier 2)
- PDHA1 (pyruvate dehydrogenase E1 subunit alpha 1)
- PPA2 (inorganic pyrophosphatase 2)
- MRPL22 (mitochondrial ribosomal protein L22)
- COX6B1 (cytochrome c oxidase subunit 6B1)
- NDUFB9 (NADH:ubiquinone oxidoreductase subunit B9)
- ACAT1 (acetyl-CoA acetyltransferase 1)
- UQCR10 (ubiquinol-cytochrome c reductase, complex III subunit X)
- UQCRC2 (ubiquinol-cytochrome c reductase core protein 2)
- TIMM8B (translocase of inner mitochondrial membrane 8 homolog B)
- MRPL46 (mitochondrial ribosomal protein L46)
- COX6C (cytochrome c oxidase subunit 6C)
- GRHPR (glyoxylate and hydroxypyruvate reductase)
- ATP5PO (ATP synthase peripheral stalk subunit OSCP)
- PSMA6 (proteasome 20S subunit alpha 6)
- SUCLG1 (succinate-CoA ligase GDP/ADP-forming subunit alpha)
- PSMA2 (proteasome 20S subunit alpha 2)
- NDUFA2 (NADH:ubiquinone oxidoreductase subunit A2)
- MRPS16 (mitochondrial ribosomal protein S16)
- NFS1 (NFS1 cysteine desulfurase)
- MRPS33 (mitochondrial ribosomal protein S33)
- PCCB (propionyl-CoA carboxylase subunit beta)
- NDUFAB1 (NADH:ubiquinone oxidoreductase subunit AB1)
- ATP5F1C (ATP synthase F1 subunit gamma)
- NDUFS2 (NADH:ubiquinone oxidoreductase core subunit S2)
- MRPS17 (mitochondrial ribosomal protein S17)
- COQ6 (coenzyme Q6, monooxygenase)
- TMEM14B (transmembrane protein 14B)
- UQCRH (ubiquinol-cytochrome c reductase hinge protein)
- MRPS11 (mitochondrial ribosomal protein S11)
- BOLA3 (bolA family member 3)
- SFXN4 (sideroflexin 4)
- NDUFB4 (NADH:ubiquinone oxidoreductase subunit B4)
- NDUFC1 (NADH:ubiquinone oxidoreductase subunit C1)
- SLC35B1 (solute carrier family 35 member B1)
- ETFDH (electron transfer flavoprotein dehydrogenase)
- NIT2 (nitrilase family member 2)
- ECHS1 (enoyl-CoA hydratase, short chain 1)
- DLD (dihydrolipoamide dehydrogenase)
- FAHD1 (FAH domain containing oxaloacetate decarboxylase 1)
- DAP3 (death associated protein 3)
- COX7B (cytochrome c oxidase subunit 7B)
- TACO1 (translational activator of cytochrome c oxidase I)
- MRPS28 (mitochondrial ribosomal protein S28)
- ATP5PD (ATP synthase peripheral stalk subunit d)
- AIFM1 (apoptosis inducing factor mitochondria associated 1)
- GHITM (growth hormone inducible transmembrane protein)
- SDHD (succinate dehydrogenase complex subunit D)
- NDUFB1 (NADH:ubiquinone oxidoreductase subunit B1)
- COQ9 (coenzyme Q9)
- FAH (fumarylacetoacetate hydrolase)
- MTCH2 (mitochondrial carrier 2)
- HADHA (hydroxyacyl-CoA dehydrogenase trifunctional multienzyme complex subunit alpha)
- NDUFS3 (NADH:ubiquinone oxidoreductase core subunit S3)
- MRPL24 (mitochondrial ribosomal protein L24)
- ATP5PF (ATP synthase peripheral stalk subunit F6)
- MRPS15 (mitochondrial ribosomal protein S15)
- ATP5MJ (ATP synthase membrane subunit j)
- TXN2 (thioredoxin 2)
- COX7A2 (cytochrome c oxidase subunit 7A2)
- NDUFA1 (NADH:ubiquinone oxidoreductase subunit A1)
- ATP5MC1 (ATP synthase membrane subunit c locus 1)
- NDUFB10 (NADH:ubiquinone oxidoreductase subunit B10)
- MRPL27 (mitochondrial ribosomal protein L27)
- TIMM17A (translocase of inner mitochondrial membrane 17A)
- UQCRFS1 (ubiquinol-cytochrome c reductase, Rieske iron-sulfur polypeptide 1)
- MDH2 (malate dehydrogenase 2)
- COX14 (cytochrome c oxidase assembly factor COX14)
- SDHB (succinate dehydrogenase complex iron sulfur subunit B)
- COX17 (cytochrome c oxidase copper chaperone COX17)
- HADHB (hydroxyacyl-CoA dehydrogenase trifunctional multienzyme complex subunit beta)
- HADH (hydroxyacyl-CoA dehydrogenase)
- MRPL16 (mitochondrial ribosomal protein L16)
- MRPS7 (mitochondrial ribosomal protein S7)
